Organism: Homo sapiens
Source: miEAA, miRTarBase mature

microRNAs (1):
hsa-miR-218-5p

microRNA set: ARSG
